# THAP2 (THAP domain containing 2)

Organism: Homo sapiens
Source: ChEA3, GTEx co-expression library
Content: the 300 genes whose expression follows the factor's most closely across GTEx samples

Co-expressed genes (300):
SUGT1, ZNF614, ZNF569, GPBP1, ZNF420, ZNF547, MRPL50, ZNF285, METTL6, KCTD6, LINC02693, ZBED8L, DNAJA1, AHSA1, STIP1, NKAIN1, CACYBP, DNAJC12, RAB3IP, ZNF415, LIG4, EIF4E, DENND5B, CEP97, TRIM69,
KPTN, POLB, ZNF571, OTUD6B-AS1, LETM2, GRAMD1B, TMEM81, FGF9, FAM222A, ZNF583, RBM4B, GON4L, GCNA, LINC00662, ZNF585A, ZKSCAN5, CTDSP1, ZNF607, ZDBF2, RBM3, LRP2BP, PARD6A, PLD6, ZNF141, ZBTB41,
MPHOSPH9, ZNF576, SMG1P7, CMC2, ADAM20P1, THAP10, PAIP2, SMIM13, DNAJC27-AS1, SPINDOC, SNHG33, KBTBD6, ASIC3, ATPSCKMT, ZNF470, MSANTD4, CEP170, GRID2, PURG, DPY19L2P4, ZNF610, NUP42, PSPN, HGSNAT, KLC2,
FAM216A, C3orf18, CREM, APH1A, HSPA8, TTBK2, KPNA5, ZNF404, ANKRD13B, FOXD4, SLC25A41, ZNF382, NAGLU, ZNF30, ADO, ZFP82, KCTD2, CWC15, MTMR9, C19orf81, ZNF461, PSPH, TSPAN14, ZNF709, BMI1,
MYT1, THAP5, RNF8, ARL14EP, ZNF222, IGDCC3, PTOV1, ZNF542P, GPR19, LRRC74BNL, FOXK2, PGAP1, FSD1L, WSCD1, ZNF233, ZNF582-DT, ELOC, FERRY3, RPAP2, ZNF781, LINC02060, RAD51C, FAM135B, CHORDC1, C2orf66,
ZFHX2, RBM4, ZFP30, FOXD4L1, RNR2, ST8SIA5, ZNF132, HSPE1, GPR137C, SNAPC3, LRIF1, MCMDC2, ZFP36L2, AP4S1, NSMCE4A, VSX1, TMEM161B-DT, PDE6D, LRIG3, PHTF1, ZNF177, EEF1E1, POLR3F, ELAVL3, CBX1,
RBM48, MTRFR, FAM131C, NKAPD1, ZNF879, CCDC175, CFL1P1, MEGF11, EOLA1, ALDH16A1, ZNF248, GIN1, SYT9, PAX6, KCND2, OSBPL5, RPRD1A, CATSPER2, ST18, DNAJC18, OPRM1, CELSR3, ZNF565, CLASP2, CSTF3,
METTL21A, RCHY1, MYO18A, CDR2L, ACTR6, PSD3, TLCD3B, CGRRF1, PGAP3, KIAA1586, TMEM178A, FRMD5, RIPK1, MKRN2, IFT46, ADAM22, QARS, DXO, LINC00882, DNAJC27, PSIP1, PEX12, OIP5-AS1, DNAJC9, MYT1L-AS1,
SMCR5, TUBE1, HSPA4, GRIA4, C9orf40, MRPL18, TDRKH, ADAM15, PCDHGC4, SPACA6-AS1, THAP1, NKIRAS1, NEK4, AMZ2, THAP9, WDR81, TRMT1L, CAMTA1, ARHGAP21, ORC4, CWC27, XKR7, UNC80, SRRM3, DNAJB2,
CLVS2, MPP2, ZIC5, ZNF721, PNPT1, ZIC3, NDRG3, CXXC5, PPID, SPTBN4, PIGL, UNC79, NDUFAF7, TUBA8, PTPRD, TUBB4A, ACYP1, ZNF271P, ALS2, ZBED8, CAMK4, FAM169A, STAM-DT, SKA2, PRPSAP2,
ZNF286A, KHDC1, CSRNP2, RIPPLY2, NRXN2, MIR9-3HG, MATCAP2, CCDC117, GRM1, SMIM8, CCDC90B, SLF1, CA10, ETV1, GALNT13, FGF17, PFDN2, C10orf88, PAK5, BCDIN3D-AS1, KIAA0408, SYT4, DNM3, CALN1, RANBP2,
VN1R1, NOP53, OS9, KIF3A, ZBTB18, RGS11, CHN2, ATG4C, SLX4, FSTL5, MAST1, HECTD3, BCCIP, KCTD8, KCNK9, AK6, ZFP37, LAMP1, SHISA8, THOP1, EML3, APBB1, TMEM145, AKAP8, CDKL3
